Transcription factor: GATA3 (GATA binding protein 3) (part 4 of 5)
Species: Homo sapiens
Database: TFLink, small- and large-scale evidence

Targets, continued:
PIGP, PIGQ, PIGS, PIGT, PIGU, PIGV, PIGW, PIGX, PIGY, PIGZ, PIH1D1, PIH1D2, PIK3AP1, PIK3C2A, PIK3C2B, PIK3C2G, PIK3C3, PIK3CA, PIK3CB, PIK3CD, PIK3CG, PIK3IP1, PIK3R1, PIK3R2, PIK3R3,
PIK3R4, PIK3R5, PIK3R6, PIKFYVE, PILRB, PIM1, PIM2, PIM3, PIMREG, PIN1, PIN4, PINK1, PINLYP, PINX1, PIP, PIP4K2A, PIP4K2B, PIP4P1, PIP4P2, PIP5K1A, PIP5K1B, PIP5K1C, PIP5KL1, PIPOX, PIR,
PISD, PITHD1, PITPNA, PITPNB, PITPNC1, PITPNM1, PITPNM2, PITPNM3, PITRM1, PITX1, PITX2, PITX3, PIWIL1, PIWIL2, PIWIL3, PIWIL4, PJA1, PJA2, PJVK, PKD1, PKD1L1, PKD1L2, PKD2, PKD2L2, PKDCC,
PKHD1L1, PKIA, PKIB, PKIG, PKM, PKMYT1, PKN1, PKN2, PKN3, PKNOX1, PKNOX2, PKP1, PKP2, PKP3, PKP4, PLA2G12A, PLA2G12B, PLA2G15, PLA2G1B, PLA2G2C, PLA2G2E, PLA2G2F, PLA2G4A, PLA2G4B, PLA2G4C,
PLA2G4F, PLA2G6, PLA2G7, PLA2R1, PLAA, PLAAT1, PLAAT2, PLAAT3, PLAAT4, PLAAT5, PLAC1, PLAC8, PLAC9, PLAG1, PLAGL1, PLAGL2, PLAT, PLAU, PLAUR, PLB1, PLBD1, PLBD2, PLCB1, PLCB2, PLCB3,
PLCB4, PLCD1, PLCD3, PLCD4, PLCE1, PLCG1, PLCG2, PLCH1, PLCL1, PLCL2, PLCXD1, PLCXD2, PLCXD3, PLCZ1, PLD1, PLD2, PLD3, PLD5, PLD6, PLEC, PLEK2, PLEKHA1, PLEKHA2, PLEKHA3, PLEKHA4,
PLEKHA5, PLEKHA6, PLEKHA7, PLEKHA8, PLEKHB1, PLEKHB2, PLEKHF2, PLEKHG1, PLEKHG2, PLEKHG3, PLEKHG4, PLEKHG4B, PLEKHG5, PLEKHG6, PLEKHG7, PLEKHH1, PLEKHH2, PLEKHH3, PLEKHJ1, PLEKHM1, PLEKHM3, PLEKHO1, PLEKHO2, PLEKHS1, PLGRKT,
PLIN1, PLIN2, PLIN3, PLIN5, PLK1, PLK2, PLK3, PLK4, PLK5, PLLP, PLOD1, PLOD2, PLOD3, PLP2, PLPBP, PLPP1, PLPP3, PLPP4, PLPP5, PLPP6, PLPPR1, PLPPR2, PLPPR4, PLRG1, PLS1,
PLS3, PLSCR1, PLSCR4, PLTP, PLXDC1, PLXDC2, PLXNA2, PLXNA3, PLXNA4, PLXNB1, PLXNB2, PLXNC1, PLXND1, PM20D1, PM20D2, PMAIP1, PMEL, PMEPA1, PMF1, PML, PMM1, PMM2, PMP22, PMPCA, PMPCB,
PMS1, PMS2, PMVK, PNISR, PNKD, PNKP, PNLIPRP1, PNLIPRP3, PNMA1, PNMA2, PNMT, PNN, PNO1, PNP, PNPLA1, PNPLA2, PNPLA3, PNPLA6, PNPLA7, PNPLA8, PNPO, PNPT1, PNRC1, PNRC2, POC1A,
POC1B, POC1B-GALNT4, POC5, PODXL, PODXL2, POFUT1, POFUT2, POFUT3, POFUT4, POGK, POGLUT1, POGLUT2, POGLUT3, POGZ, POLA1, POLA2, POLB, POLD1, POLD2, POLD3, POLD4, POLDIP2, POLDIP3, POLE, POLE2,
POLE3, POLE4, POLG, POLG2, POLH, POLI, POLK, POLL, POLM, POLQ, POLR1A, POLR1B, POLR1C, POLR1D, POLR1E, POLR1F, POLR1G, POLR1H, POLR2A, POLR2B, POLR2C, POLR2D, POLR2E, POLR2F, POLR2G,
POLR2H, POLR2I, POLR2J, POLR2J3, POLR2K, POLR2L, POLR2M, POLR3A, POLR3B, POLR3C, POLR3D, POLR3E, POLR3F, POLR3G, POLR3GL, POLR3H, POLR3K, POLRMT, POM121, POM121C, POM121L2, POMGNT1, POMGNT2, POMK, POMP,
POMT1, POMT2, POMZP3, PON2, PON3, POP1, POP4, POP5, POP7, POPDC2, POPDC3, POR, PORCN, POSTN, POT1, POU2AF1, POU2AF3, POU2F1, POU2F2, POU2F3, POU3F1, POU3F2, POU3F3, POU4F1, POU6F1,
POU6F2, PPA1, PPA2, PPAN, PPARA, PPARD, PPARG, PPARGC1B, PPAT, PPCDC, PPCS, PPDPF, PPEF1, PPFIA1, PPFIA2, PPFIA3, PPFIA4, PPFIBP1, PPFIBP2, PPHLN1, PPIA, PPIB, PPIC, PPID, PPIE,
PPIF, PPIG, PPIH, PPIL1, PPIL2, PPIL3, PPIL4, PPIL6, PPIP5K2, PPL, PPM1A, PPM1B, PPM1D, PPM1E, PPM1F, PPM1G, PPM1H, PPM1J, PPM1K, PPM1L, PPM1M, PPM1N, PPME1, PPOX, PPP1CA,
PPP1CB, PPP1CC, PPP1R10, PPP1R11, PPP1R12A, PPP1R12B, PPP1R12C, PPP1R13B, PPP1R13L, PPP1R14A, PPP1R14B, PPP1R14C, PPP1R15A, PPP1R15B, PPP1R16A, PPP1R16B, PPP1R17, PPP1R1C, PPP1R2, PPP1R21, PPP1R26, PPP1R35, PPP1R36, PPP1R37, PPP1R3B,
PPP1R3C, PPP1R3D, PPP1R3E, PPP1R3F, PPP1R3G, PPP1R42, PPP1R7, PPP1R8, PPP1R9A, PPP1R9B, PPP2CA, PPP2CB, PPP2R1A, PPP2R1B, PPP2R2A, PPP2R2B, PPP2R2C, PPP2R3A, PPP2R3B, PPP2R3C, PPP2R5A, PPP2R5B, PPP2R5C, PPP2R5D, PPP2R5E,
PPP3CA, PPP3CB, PPP3CC, PPP3R1, PPP4C, PPP4R1, PPP4R2, PPP4R3A, PPP4R3B, PPP4R4, PPP5C, PPP5D1P, PPP6C, PPP6R1, PPP6R2, PPP6R3, PPRC1, PPT1, PPT2, PPTC7, PPWD1, PQBP1, PRADC1, PRAF2, PRAG1,
PRAME, PRC1, PRCC, PRCD, PRCP, PRDM1, PRDM10, PRDM11, PRDM15, PRDM2, PRDM4, PRDM6, PRDM8, PRDM9, PRDX1, PRDX2, PRDX3, PRDX4, PRDX5, PRDX6, PREB, PRELID1, PRELID2, PRELID3A, PRELID3B,
PRELP, PREP, PREPL, PREX1, PRF1, PRG2, PRG4, PRH1, PRICKLE1, PRICKLE2, PRICKLE4, PRIM1, PRIM2, PRIMPOL, PRKAA1, PRKAB1, PRKAB2, PRKACA, PRKACB, PRKAG1, PRKAG2, PRKAG3, PRKAR1A, PRKAR1B, PRKAR2A,
PRKAR2B, PRKCA, PRKCB, PRKCD, PRKCE, PRKCG, PRKCH, PRKCI, PRKCQ, PRKCSH, PRKD2, PRKD3, PRKDC, PRKG2, PRKN, PRKRA, PRKRIP1, PRKX, PRL, PRLHR, PRLR, PRM1, PRMT1, PRMT2, PRMT2IP,
PRMT3, PRMT5, PRMT6, PRMT7, PRMT8, PRMT9, PRND, PRNP, PROCA1, PROCR, PROK2, PROKR1, PROM2, PRORP, PROS1, PROSER1, PROSER2, PROSER3, PROZ, PRP4K, PRPF18, PRPF19, PRPF3, PRPF31, PRPF38A,
PRPF38B, PRPF39, PRPF4, PRPF40A, PRPF40B, PRPF6, PRPF8, PRPH, PRPS1, PRPS2, PRPSAP1, PRPSAP2, PRR11, PRR12, PRR13, PRR14, PRR14L, PRR15, PRR15L, PRR16, PRR18, PRR19, PRR27, PRR3, PRR34,
PRR36, PRR4, PRR5, PRR5-ARHGAP8, PRR5L, PRR7, PRR9, PRRC1, PRRC2A, PRRC2B, PRRC2C, PRRG2, PRRG4, PRRT1, PRRT1B, PRRT2, PRRT3, PRRT4, PRRX1, PRSS16, PRSS2, PRSS22, PRSS23, PRSS27, PRSS3,
PRSS35, PRSS56, PRSS57, PRSS58, PRTFDC1, PRTG, PRUNE1, PRUNE2, PRXL2A, PRXL2B, PRXL2C, PSAP, PSAPL1, PSAT1, PSCA, PSD, PSD3, PSD4, PSEN1, PSEN2, PSENEN, PSG11, PSG4, PSG7, PSIP1,
PSKH1, PSKH2, PSMA1, PSMA2, PSMA3, PSMA4, PSMA5, PSMA6, PSMA7, PSMA8, PSMB1, PSMB10, PSMB3, PSMB4, PSMB5, PSMB6, PSMB7, PSMB8, PSMB9, PSMC1, PSMC2, PSMC3, PSMC3IP, PSMC4, PSMC5,
PSMC6, PSMD1, PSMD10, PSMD11, PSMD12, PSMD13, PSMD14, PSMD2, PSMD3, PSMD4, PSMD5, PSMD6, PSMD7, PSMD8, PSMD9, PSME1, PSME2, PSME3, PSME3IP1, PSME4, PSMF1, PSMG1, PSMG2, PSMG3, PSMG4,
PSORS1C1, PSPC1, PSPH, PSRC1, PSTK, PSTPIP1, PSTPIP2, PTAFR, PTAR1, PTBP1, PTBP2, PTBP3, PTCD1, PTCD2, PTCD3, PTCH1, PTCRA, PTDSS1, PTDSS2, PTEN, PTER, PTGDR, PTGDR2, PTGDS, PTGER1,
PTGER3, PTGER4, PTGES, PTGES2, PTGES3, PTGES3L, PTGFR, PTGFRN, PTGR1, PTGR2, PTGR3, PTGS2, PTHLH, PTK2, PTK2B, PTK6, PTK7, PTMA, PTMS, PTN, PTOV1, PTP4A1, PTP4A2, PTP4A3, PTPA,
PTPDC1, PTPMT1, PTPN1, PTPN11, PTPN12, PTPN13, PTPN14, PTPN18, PTPN2, PTPN20, PTPN21, PTPN22, PTPN23, PTPN3, PTPN4, PTPN6, PTPN7, PTPN9, PTPRA, PTPRB, PTPRC, PTPRD, PTPRE, PTPRF, PTPRG,
PTPRH, PTPRJ, PTPRK, PTPRM, PTPRN, PTPRO, PTPRQ, PTPRR, PTPRS, PTPRT, PTPRU, PTRH1, PTRH2, PTRHD1, PTS, PTTG1, PTTG1IP, PTX3, PUDP, PUF60, PUM1, PUM2, PUM3, PURA, PURB,
PURG, PUS1, PUS10, PUS3, PUS7, PUS7L, PUSL1, PVALB, PVR, PVRIG, PWP1, PWWP2A, PWWP2B, PWWP3A, PXDC1, PXDN, PXDNL, PXK, PXMP2, PXN, PXT1, PXYLP1, PYCR2, PYCR3, PYDC1,
PYGB, PYGL, PYGM, PYGO1, PYGO2, PYHIN1, PYM1, PYROXD1, PYROXD2, PYURF, QARS1, QDPR, QKI, QNG1, QPCT, QPCTL, QRICH1, QRSL1, QSER1, QSOX1, QSOX2, QTGAL, QTMAN, QTRT1, QTRT2,
R3HCC1, R3HCC1L, R3HDM1, R3HDM2, RAB10, RAB11A, RAB11B, RAB11FIP1, RAB11FIP2, RAB11FIP3, RAB11FIP4, RAB11FIP5, RAB12, RAB13, RAB14, RAB15, RAB17, RAB18, RAB1A, RAB1B, RAB20, RAB21, RAB22A, RAB23, RAB24,
RAB25, RAB26, RAB27A, RAB27B, RAB28, RAB29, RAB2A, RAB2B, RAB30, RAB31, RAB32, RAB33A, RAB33B, RAB34, RAB35, RAB37, RAB39A, RAB39B, RAB3A, RAB3C, RAB3D, RAB3GAP1, RAB3GAP2, RAB3IL1, RAB3IP,
RAB40A, RAB40C, RAB44, RAB4A, RAB4B, RAB5A, RAB5B, RAB5C, RAB5IF, RAB6A, RAB6C, RAB6D, RAB7A, RAB8A, RAB8B, RAB9A, RAB9B, RABAC1, RABEP1, RABEP2, RABEPK, RABGAP1, RABGAP1L, RABGEF1, RABGGTA,
RABGGTB, RABIF, RABL2A, RABL2B, RABL3, RABL6, RAC1, RAC2, RAC3, RACGAP1, RACK1, RAD1, RAD17, RAD18, RAD21, RAD23A, RAD23B, RAD50, RAD51, RAD51AP1, RAD51AP2, RAD51B, RAD51C, RAD51D, RAD52,
RAD54B, RAD54L, RAD9A, RAD9B, RADIL, RADX, RAE1, RAET1E, RAET1L, RAF1, RAG1, RAG2, RAI1, RAI14, RAI2, RALA, RALB, RALBP1, RALGAPA1, RALGAPB, RALGDS, RALGPS2, RALY, RALYL, RAMAC,
RAMP1, RAMP3, RAN, RANBP1, RANBP10, RANBP17, RANBP2, RANBP3, RANBP3L, RANBP6, RANBP9, RANGAP1, RANGRF, RAP1A, RAP1B, RAP1GAP2, RAP1GDS1, RAP2A, RAP2B, RAP2C, RAPGEF1, RAPGEF2, RAPGEF3, RAPGEF4, RAPGEF5,
RAPGEF6, RAPGEFL1, RAPH1, RARA, RARB, RARG, RARRES1, RARS1, RARS2, RASA1, RASA2, RASA3, RASA4, RASAL1, RASAL2, RASAL3, RASD1, RASD2, RASEF, RASGEF1B, RASGEF1C, RASGRF1, RASGRF2, RASGRP1, RASGRP2,
RASGRP3, RASGRP4, RASIP1, RASL10A, RASL10B, RASL11A, RASL11B, RASL12, RASSF1, RASSF10, RASSF2, RASSF3, RASSF4, RASSF5, RASSF6, RASSF7, RASSF8, RASSF9, RAVER1, RAVER2, RB1, RB1CC1, RBAK, RBAK-RBAKDN, RBBP4,
RBBP5, RBBP6, RBBP7, RBBP8, RBBP8NL, RBBP9, RBCK1, RBFOX2, RBFOX3, RBIS, RBKS, RBL1, RBL2, RBM10, RBM11, RBM12, RBM12B, RBM14, RBM15, RBM15B, RBM17, RBM18, RBM19, RBM20, RBM22,
RBM23, RBM24, RBM25, RBM26, RBM27, RBM28, RBM3, RBM33, RBM34, RBM38, RBM39, RBM4, RBM41, RBM42, RBM43, RBM44, RBM45, RBM46, RBM47, RBM48, RBM4B, RBM5, RBM6, RBM7, RBM8A,
RBMS1, RBMS2, RBMS3, RBMX, RBMX2, RBMXL1, RBP2, RBP3, RBP5, RBP7, RBPJ, RBPMS, RBSN, RBX1, RC3H1, RC3H2, RCAN1, RCAN2, RCAN3, RCBTB2, RCC1, RCC1L, RCC2, RCCD1, RCE1,
RCHY1, RCL1, RCN1, RCN2, RCN3, RCOR1, RCOR2, RCOR3, RCSD1, RD3, RDH10, RDH11, RDH12, RDH13, RDH14, RDH16, RDH5, RDM1, RDX, REC8, RECQL, RECQL4, RECQL5, REEP2, REEP3,
REEP4, REEP5, REEP6, REG4, REL, RELA, RELB, RELCH, RELL1, RELL2, RELT, REM2, REN, REPIN1, REPS1, RER1, RERE, RERG, RERGL, RESF1, RESP18, REST, RET, RETN, RETNLB,
RETREG1, RETREG2, RETREG3, RETSAT, REV1, REV3L, REX1BD, REXO1, REXO2, REXO4, REXO5, RFC1, RFC2, RFC3, RFC4, RFC5, RFESD, RFFL, RFK, RFLNA, RFNG, RFT1, RFTN1, RFTN2, RFWD3,
RFX1, RFX2, RFX3, RFX4, RFX5, RFX8, RFXANK, RFXAP, RGCC, RGL1, RGL2, RGL3, RGL4, RGMA, RGMB, RGN, RGPD8, RGS1, RGS10, RGS12, RGS13, RGS14, RGS16, RGS17, RGS18,
RGS19, RGS2, RGS20, RGS22, RGS3, RGS4, RGS5, RGS6, RGS7, RGS9, RGS9BP, RGSL1, RHBDD1, RHBDD2, RHBDD3, RHBDF1, RHBDF2, RHBDL1, RHBG, RHCE, RHCG, RHEB, RHEBL1, RHEX, RHNO1,
RHOA, RHOB, RHOBTB1, RHOBTB2, RHOBTB3, RHOC, RHOD, RHOF, RHOG, RHOH, RHOJ, RHOQ, RHOT1, RHOT2, RHOU, RHOV, RHPN1, RHPN2, RIBC1, RIBC2, RIC1, RIC8A, RIC8B, RICTOR, RIDA,
RIF1, RIGI, RILP, RILPL1, RILPL2, RIMKLA, RIMKLB, RIMOC1, RIMS1, RIMS2, RIN1, RIN2, RIN3, RING1, RINL, RINT1, RIOK1, RIOK2, RIOK3, RIOX1, RIOX2, RIPK1, RIPK2, RIPK4, RIPOR1,
RIPOR2, RIPOR3, RIPPLY2, RIT1, RITA1, RLF, RLIG1, RLIM, RMC1, RMDN1, RMDN2, RMDN3, RMI1, RMI2, RMND1, RMND5A, RMND5B, RMP64, RNASE11, RNASE12, RNASE4, RNASE6, RNASE7, RNASEH1, RNASEH2A,
RNASEH2B, RNASEH2C, RNASEK, RNASEK-C17orf49, RNASEL, RNASET2, RND1, RND2, RND3, RNF10, RNF103, RNF11, RNF111, RNF112, RNF113A, RNF113B, RNF114, RNF115, RNF121, RNF122, RNF123, RNF125, RNF126, RNF128, RNF13,
RNF130, RNF135, RNF138, RNF139, RNF14, RNF141, RNF144A, RNF144B, RNF145, RNF146, RNF149, RNF150, RNF151, RNF152, RNF157, RNF166, RNF167, RNF168, RNF169, RNF170, RNF175, RNF181, RNF182, RNF185, RNF186,
RNF187, RNF19A, RNF19B, RNF2, RNF20, RNF207, RNF208, RNF212, RNF212B, RNF213, RNF214, RNF215, RNF216, RNF217, RNF220, RNF222, RNF223, RNF224, RNF225, RNF227, RNF24, RNF25, RNF26, RNF31, RNF32,
RNF34, RNF38, RNF39, RNF4, RNF40, RNF41, RNF43, RNF44, RNF5, RNF6, RNF7, RNF8, RNFT1, RNFT2, RNGTT, RNH1, RNLS, RNMT, RNPC3, RNPEP, RNPEPL1, RNPS1, RO60, ROBO1, ROBO3,
ROBO4, ROCK1, ROCK2, ROGDI, ROM1, ROMO1, ROPN1B, ROR1, ROR2, RORA, RORB, RORC, RP1, RP1L1, RP2, RP9, RPA1, RPA2, RPA3, RPA4, RPAIN, RPAP1, RPAP2, RPAP3, RPE,
RPEL1, RPF1, RPF2, RPGR, RPGRIP1, RPGRIP1L, RPH3A, RPH3AL, RPIA, RPL10, RPL10A, RPL11, RPL12, RPL13, RPL13A, RPL14, RPL15, RPL17, RPL17-C18orf32, RPL18, RPL18A, RPL19, RPL21, RPL22, RPL22L1,
RPL23, RPL23A, RPL24, RPL26, RPL26L1, RPL27, RPL27A, RPL28, RPL29, RPL3, RPL30, RPL31, RPL32, RPL34, RPL35, RPL35A, RPL36, RPL36A, RPL36A-HNRNPH2, RPL36AL, RPL37, RPL37A, RPL38, RPL39, RPL39L,
RPL4, RPL41, RPL5, RPL6, RPL7, RPL7A, RPL7L1, RPL8, RPL9, RPLP0, RPLP1, RPLP2, RPN1, RPN2, RPP14, RPP21, RPP25, RPP25L, RPP30, RPP38, RPP38-DT, RPP40, RPRD1A, RPRD1B, RPRD2,
RPRM, RPS10, RPS10-NUDT3, RPS11, RPS12, RPS13, RPS14, RPS15, RPS15A, RPS16, RPS17, RPS18, RPS19, RPS19BP1, RPS2, RPS20, RPS21, RPS23, RPS24, RPS25, RPS26, RPS27, RPS27A, RPS27L, RPS28,
RPS29, RPS3, RPS3A, RPS4X, RPS4Y1, RPS5, RPS6, RPS6KA1, RPS6KA2, RPS6KA3, RPS6KA4, RPS6KA5, RPS6KB1, RPS6KB2, RPS6KC1, RPS6KL1, RPS7, RPS8, RPS9, RPSA, RPTOR, RPUSD1, RPUSD2, RPUSD3, RPUSD4,
RRAD, RRAGA, RRAGB, RRAGC, RRAGD, RRAS, RRAS2, RRBP1, RREB1, RRM1, RRM2, RRM2B, RRN3, RRP1, RRP12, RRP15, RRP1B, RRP36, RRP7A, RRP8, RRP9, RRS1, RSAD1, RSAD2, RSBN1,
RSBN1L, RSF1, RSKR, RSL1D1, RSL24D1, RSPH14, RSPH3, RSPH4A, RSPH6A, RSPO2, RSPO3, RSPO4, RSPRY1, RSRC1, RSRC2, RSRP1, RSU1, RTBDN, RTCA, RTCB, RTEL1, RTEL1-TNFRSF6B, RTF1, RTF2, RTKN,
RTKN2, RTL10, RTL3, RTL5, RTL6, RTL9, RTN1, RTN2, RTN3, RTN4, RTN4IP1, RTN4R, RTN4RL2, RTP2, RTP3, RTP5, RTRAF, RTTN, RUBCN, RUBCNL, RUFY1, RUFY2, RUFY3, RUFY4, RUMY1,
RUMY2, RUNDC1, RUNDC3A, RUNDC3B, RUNX1, RUNX1T1, RUNX2, RUNX3, RUSC1, RUSC2, RUSF1, RUVBL1, RUVBL2, RWDD1, RWDD2A, RWDD3, RWDD4, RXFP1, RXFP3, RXFP4, RXRA, RXRB, RXYLT1, RYBP, RYK,
RYR2, RYR3, S100A1, S100A10, S100A11, S100A12, S100A16, S100A2, S100A3, S100A4, S100A5, S100A6, S100A8, S100A9, S100B, S100P, S100PBP, S100Z, S1PR1, S1PR3, S1PR4, S1PR5, SAAL1, SAC3D1, SACK1A,
SACK1B, SACK1D, SACK1E, SACK1F, SACK1G, SACM1L, SAE1, SAFB, SAFB2, SAG, SAGE1, SALL1, SALL2, SALL4, SAMD10, SAMD11, SAMD12, SAMD13, SAMD14, SAMD15, SAMD3, SAMD4A, SAMD4B, SAMD5, SAMD7,
SAMD8, SAMD9, SAMD9L, SAMM50, SAMSN1, SAMTOR, SANBR, SAP130, SAP18, SAP30, SAP30BP, SAP30L, SAPCD2, SAR1A, SAR1B, SARAF, SARDH, SARM1, SARNP, SARS1, SARS2, SART1, SART3, SASH1, SASH3,
SASS6, SAT1, SAT2, SATB1, SATB2, SAV1, SAXO1, SAXO2, SAXO5, SAXO6, SAYSD1, SBDS, SBF2, SBK1, SBK2, SBK3, SBNO1, SBNO2, SBSPON, SC5D, SCAF1, SCAF11, SCAF4, SCAF8, SCAI,
SCAMP1, SCAMP2, SCAMP3, SCAMP4, SCAMP5, SCAND1, SCAND3, SCAP, SCAPER, SCARA3, SCARA5, SCARB1, SCARB2, SCARF2, SCCPDH, SCD, SCD5, SCFD1, SCFD2, SCG2, SCG5, SCGB1D2, SCGB1D4, SCGB2B2, SCGB3A2,
SCGN, SCHIP1, SCIN, SCLT1, SCLY, SCMH1, SCML1, SCML4, SCN1A, SCN1B, SCN3A, SCN3B, SCN4B, SCN5A, SCN8A, SCN9A, SCNM1, SCNN1A, SCNN1B, SCNN1G, SCO1, SCO2, SCOC, SCP2, SCPEP1,
SCRIB, SCRN1, SCRN2, SCRN3, SCRT1, SCT, SCTR, SCUBE1, SCUBE2, SCX, SCYGR1, SCYL1, SCYL2, SCYL3, SDAD1, SDC1, SDC2, SDC4, SDCBP, SDCBP2, SDCCAG8, SDE2, SDF2, SDF2L1, SDF4,
SDHA, SDHAF1, SDHAF2, SDHAF3, SDHAF4, SDHB, SDHC, SDHD, SDK1, SDK2, SDR16C5, SDR39U1, SDSL, SEC11A, SEC11C, SEC13, SEC14L1, SEC14L2, SEC14L4, SEC14L5, SEC16A, SEC16B, SEC22A, SEC22B, SEC22C,
SEC23A, SEC23B, SEC23IP, SEC24A, SEC24B, SEC24C, SEC24D, SEC31A, SEC31B, SEC61A1, SEC61A2, SEC61B, SEC61G, SEC62, SEC63, SECISBP2, SECISBP2L, SECTM1, SEH1L, SEL1L, SEL1L3, SELE, SELENBP1, SELENOF, SELENOH,
SELENOI, SELENOK, SELENOM, SELENOP, SELENOT, SELENOW, SELL, SELPLG, SEM1, SEMA3A, SEMA3B, SEMA3C, SEMA3D, SEMA3E, SEMA3F, SEMA4A, SEMA4B, SEMA4C, SEMA4D, SEMA4F, SEMA5A, SEMA5B, SEMA6A, SEMA6B, SEMA6C,
SEMA6D, SEMA7A, SEMG1, SEMG2, SENP1, SENP2, SENP3, SENP3-EIF4A1, SENP5, SENP6, SENP7, SENP8, SEPHS1, SEPHS2, SEPSECS, SEPTIN1, SEPTIN10, SEPTIN11, SEPTIN12, SEPTIN2, SEPTIN3, SEPTIN4, SEPTIN5, SEPTIN6, SEPTIN7,
SEPTIN8, SEPTIN9, SERAC1, SERBP1, SERF2, SERGEF, SERHL2, SERINC1, SERINC3, SERINC4, SERINC5, SERP1, SERPINA1, SERPINA11, SERPINA3, SERPINA6, SERPINA9, SERPINB1, SERPINB10, SERPINB11, SERPINB2, SERPINB4, SERPINB6, SERPINB7, SERPINB8,
SERPINB9, SERPIND1, SERPINE1, SERPINE2, SERPINF1, SERPINH1, SERPINI1, SERTAD1, SERTAD2, SERTAD3, SERTAD4, SERTM2, SESN1, SESN2, SESN3, SESTD1, SET, SETBP1, SETD1A, SETD1B, SETD2, SETD3, SETD4, SETD5, SETD7,
SETD9, SETDB1, SETDB2, SETMAR, SETX, SEZ6, SEZ6L2, SF1, SF3A1, SF3A2, SF3A3, SF3B1, SF3B2, SF3B3, SF3B4, SF3B5, SF3B6, SFI1, SFMBT1, SFMBT2, SFN, SFPQ, SFR1, SFRP2, SFRP4,
SFSWAP, SFT2D1, SFT2D2, SFT2D3, SFTA2, SFTA3, SFTPB, SFXN1, SFXN2, SFXN3, SFXN4, SFXN5, SGCA, SGCB, SGCD, SGCE, SGCG, SGCZ, SGF29, SGIP1, SGK1, SGK3, SGMS1, SGMS2, SGO1,
SGO2, SGPL1, SGPP1, SGPP2, SGSH, SGSM1, SGSM2, SGSM3, SGTA, SGTB, SH2B1, SH2B3, SH2D1A, SH2D2A, SH2D3A, SH2D3C, SH2D4A, SH2D4B, SH2D5, SH2D6, SH2D7, SH3BGR, SH3BGRL, SH3BGRL2, SH3BP1,
SH3BP2, SH3BP4, SH3BP5, SH3BP5L, SH3D19, SH3GL1, SH3GL3, SH3GLB1, SH3GLB2, SH3KBP1, SH3PXD2A, SH3PXD2B, SH3RF1, SH3RF2, SH3RF3, SH3TC1, SH3TC2, SH3YL1, SHANK2, SHANK3, SHARPIN, SHB, SHBG, SHC1, SHC2,
SHC3, SHC4, SHCBP1, SHCBP1L, SHD, SHE, SHF, SHFL, SHH, SHISA2, SHISA5, SHISA8, SHISA9, SHISAL1, SHISAL2A, SHKBP1, SHLD1, SHLD2, SHLD3, SHMT1, SHMT2, SHOC1, SHOC2, SHOX2, SHPK,
SHPRH, SHQ1, SHROOM1, SHROOM2, SHROOM3, SHTN1, SIAE, SIAH1, SIAH2, SIAH3, SIDT1, SIDT2, SIGIRR, SIGLEC15, SIGLEC6, SIGLEC9, SIGLECL1, SIGMAR1, SIK2, SIK3, SIKE1, SIL1, SIM2, SIMC1, SIN3A,
SIN3B, SINHCAF, SIPA1, SIPA1L1, SIPA1L2, SIPA1L3, SIRAL1, SIRAL2, SIRPB1, SIRPB2, SIRPG, SIRT1, SIRT2, SIRT3, SIRT4, SIRT5, SIRT6, SIRT7, SIT1, SIVA1, SIX1, SIX2, SIX3, SIX4, SIX5,
SIX6, SKA1, SKA2, SKA3, SKAP1, SKAP2, SKI, SKIC2, SKIC3, SKIC8, SKIDA1, SKIL, SKP1, SKP2, SLA, SLA2, SLAIN1, SLAIN2, SLAMF7, SLAMF8, SLAMF9, SLBP, SLC10A3, SLC10A4, SLC10A7,
SLC11A2, SLC12A1, SLC12A2, SLC12A3, SLC12A4, SLC12A5, SLC12A6, SLC12A7, SLC12A8, SLC12A9, SLC13A2, SLC13A3, SLC13A4, SLC14A1, SLC14A2, SLC15A4, SLC16A1, SLC16A10, SLC16A11, SLC16A13, SLC16A14, SLC16A2, SLC16A3, SLC16A5, SLC16A6,
SLC16A7, SLC16A9, SLC17A2, SLC17A3, SLC17A5, SLC17A6, SLC17A7, SLC17A8, SLC17A9, SLC18A1, SLC18A3, SLC18B1, SLC19A1, SLC19A2, SLC19A3, SLC19A4P, SLC1A3, SLC1A4, SLC1A5, SLC1A7, SLC20A1, SLC20A2, SLC22A11, SLC22A13, SLC22A14,
SLC22A17, SLC22A23, SLC22A24, SLC22A3, SLC22A4, SLC22A5, SLC22A8, SLC23A1, SLC23A2, SLC24A1, SLC24A3, SLC24A4, SLC24A5, SLC25A1, SLC25A10, SLC25A11, SLC25A12, SLC25A13, SLC25A14, SLC25A15, SLC25A16, SLC25A17, SLC25A19, SLC25A20, SLC25A21,
SLC25A22, SLC25A23, SLC25A24, SLC25A25, SLC25A26, SLC25A27, SLC25A28, SLC25A29, SLC25A3, SLC25A30, SLC25A32, SLC25A33, SLC25A34, SLC25A35, SLC25A36, SLC25A37, SLC25A38, SLC25A39, SLC25A4, SLC25A40, SLC25A42, SLC25A43, SLC25A44, SLC25A45, SLC25A46,
SLC25A48, SLC25A5, SLC25A51, SLC25A53, SLC26A1, SLC26A11, SLC26A2, SLC26A4, SLC26A5, SLC26A6, SLC26A7, SLC26A8, SLC26A9, SLC27A1, SLC27A2, SLC27A3, SLC27A4, SLC27A5, SLC27A6, SLC29A1, SLC29A2, SLC29A3, SLC29A4, SLC2A1, SLC2A10,
SLC2A11, SLC2A12, SLC2A13, SLC2A2, SLC2A3, SLC2A4, SLC2A4RG, SLC2A5, SLC2A6, SLC2A8, SLC30A1, SLC30A10, SLC30A4, SLC30A5, SLC30A6, SLC30A7, SLC30A8, SLC30A9, SLC31A1, SLC31A2, SLC33A1, SLC33A2, SLC34A1, SLC34A2, SLC34A3,
SLC35A1, SLC35A2, SLC35A3, SLC35A4, SLC35A5, SLC35B1, SLC35B2, SLC35B3, SLC35B4, SLC35D1, SLC35D2, SLC35D4, SLC35E1, SLC35E2A, SLC35E2B, SLC35E3, SLC35E4, SLC35F1, SLC35F2, SLC35F5, SLC35F6, SLC35G1, SLC35G2, SLC35H1, SLC36A1,
SLC36A2, SLC36A4, SLC37A1, SLC37A3, SLC38A1, SLC38A10, SLC38A11, SLC38A12, SLC38A2, SLC38A5, SLC38A6, SLC38A8, SLC38A9, SLC39A1, SLC39A10, SLC39A11, SLC39A13, SLC39A14, SLC39A2, SLC39A3, SLC39A4, SLC39A6, SLC39A7, SLC39A8, SLC39A9,
SLC3A2, SLC40A1, SLC41A1, SLC41A2, SLC41A3, SLC43A1, SLC43A2, SLC43A3, SLC44A1, SLC44A2, SLC44A4, SLC44A5, SLC45A3, SLC45A4, SLC46A2, SLC46A3, SLC47A1, SLC48A1, SLC49A4, SLC4A10, SLC4A11, SLC4A1AP, SLC4A2, SLC4A3, SLC4A4,
SLC4A5, SLC4A7, SLC4A8, SLC4A9, SLC50A1, SLC52A2, SLC52A3, SLC5A11, SLC5A2, SLC5A3, SLC5A6, SLC5A7, SLC5A9, SLC60A1, SLC60A2, SLC61A1, SLC66A1, SLC66A1LP, SLC66A2, SLC66A3, SLC67A1, SLC67A1-AS, SLC68A1, SLC6A12, SLC6A13,
SLC6A14, SLC6A17, SLC6A19, SLC6A2, SLC6A20, SLC6A4, SLC6A5, SLC6A6, SLC71A1, SLC71A3P, SLC75A1, SLC7A1, SLC7A11, SLC7A2, SLC7A5, SLC7A6, SLC7A6OS, SLC7A7, SLC7A8, SLC7A9, SLC8A1, SLC8A2, SLC8A3, SLC9A1, SLC9A2,
SLC9A5, SLC9A6, SLC9A7, SLC9A8, SLC9A9, SLC9B1, SLC9B2, SLC9C2, SLC9D1, SLCO2A1, SLCO2B1, SLCO3A1, SLCO4A1, SLCO4C1, SLCO5A1, SLF1, SLF2, SLFN11, SLFN12, SLFN12L, SLFN13, SLFN5, SLFNL1, SLIRP, SLIRP-OT1,
SLIT1, SLIT2, SLIT3, SLITRK1, SLITRK5, SLK, SLMAP, SLN, SLPI, SLTM, SLU7, SLURP1, SLURP2, SLX4, SLX4IP, SLX9, SMAD1, SMAD2, SMAD3, SMAD4, SMAD5, SMAD6, SMAD7, SMAGP, SMAP1,
SMAP2, SMARCA1, SMARCA2, SMARCA4, SMARCA5, SMARCAD1, SMARCAL1, SMARCB1, SMARCC1, SMARCC2, SMARCD1, SMARCD2, SMARCD3, SMARCE1, SMC1A, SMC1B, SMC2, SMC3, SMC4, SMC5, SMC6, SMCHD1, SMCO1, SMCO2, SMCO4,
SMCP, SMCR8, SMDT1, SMG1, SMG5, SMG6, SMG7, SMG8, SMG9, SMIM10, SMIM10L1, SMIM11, SMIM11B, SMIM12, SMIM13, SMIM14, SMIM15, SMIM18, SMIM19, SMIM20, SMIM24, SMIM26, SMIM28, SMIM29, SMIM30,
SMIM31, SMIM35, SMIM36, SMIM40, SMIM7, SMIM8, SMKR1, SMNDC1, SMO, SMOC1, SMOX, SMPD1, SMPD2, SMPD3, SMPD4, SMPDL3A, SMS, SMTN, SMTNL2, SMU1, SMUG1, SMURF1, SMURF2, SMYD1, SMYD2,
SMYD3, SMYD4, SMYD5, SNAI1, SNAI2, SNAI3, SNAP23, SNAP25, SNAP29, SNAP47, SNAP91, SNAPC1, SNAPC2, SNAPC3, SNAPC4, SNAPC5, SNAPIN, SNCAIP, SNCG, SND1, SNED1, SNF8, SNIP1, SNORC, SNPH,
SNRK, SNRNP200, SNRNP25, SNRNP27, SNRNP35, SNRNP40, SNRNP48, SNRNP70, SNRPA, SNRPA1, SNRPB, SNRPB2, SNRPC, SNRPD1, SNRPD2, SNRPD3, SNRPE, SNRPF, SNRPG, SNRPN, SNTA1, SNTB1, SNTB2, SNTG1, SNTG2,
SNU13, SNUPN, SNURF, SNW1, SNX1, SNX10, SNX11, SNX12, SNX13, SNX14, SNX15, SNX16, SNX17, SNX18, SNX19, SNX2, SNX21, SNX24, SNX25, SNX27, SNX29, SNX3, SNX30, SNX31, SNX32,
SNX4, SNX5, SNX6, SNX7, SNX8, SNX9, SOAT1, SOAT2, SOBP, SOCS1, SOCS2, SOCS3, SOCS4, SOCS5, SOCS6, SOCS7, SOD1, SOD2, SOHLH2, SON, SORBS1, SORBS2, SORBS3, SORCS1, SORD,
SORL1, SORT1, SOS1, SOS2, SOSTDC1, SOWAHA, SOWAHB, SOWAHC, SOWAHD, SOX1, SOX11, SOX12, SOX13, SOX2, SOX5, SOX6, SOX7, SOX8, SOX9, SP1, SP100, SP110, SP140, SP140L, SP3,
SP4, SP5, SP6, SP7, SP9, SPA17, SPAAR, SPACA5, SPACA6, SPACA7, SPACA9, SPAG1, SPAG16, SPAG17, SPAG4, SPAG5, SPAG6, SPAG7, SPAG8, SPAG9, SPAM1, SPARC, SPART, SPAST, SPATA1,
SPATA12, SPATA13, SPATA17, SPATA2, SPATA20, SPATA24, SPATA2L, SPATA33, SPATA4, SPATA46, SPATA6, SPATA6L, SPATA7, SPATA9, SPATC1L, SPATS1, SPATS2, SPATS2L, SPC24, SPC25, SPCS1, SPCS2, SPCS3, SPDEF, SPDL1,
SPDYA, SPDYC, SPECC1, SPECC1L, SPEF1, SPEF2, SPEG, SPEN, SPESP1, SPG11, SPG21, SPG7, SPHK1, SPHK2, SPI1, SPICE1, SPIDR, SPIN1, SPIN2B, SPIN3, SPIN4, SPINDOC, SPINK13, SPINK2, SPINK4,
SPINK5, SPINK9, SPINT2, SPINT3, SPIRE1, SPIRE2, SPMAP2L, SPMIP4, SPMIP5, SPMIP9, SPN, SPNS1, SPNS2, SPNS3, SPOCD1, SPOCK1, SPOCK2, SPOCK3, SPON1, SPON2, SPOP, SPOPL, SPOUT1, SPP1, SPP2,
SPPL2A, SPPL2B, SPPL3, SPR, SPRED1, SPRED2, SPRED3, SPRING, SPRR1B, SPRR2A, SPRR3, SPRTN, SPRY1, SPRY2, SPRY3, SPRY4, SPRYD3, SPRYD4, SPRYD7, SPSB1, SPSB2, SPSB3, SPSB4, SPTA1, SPTAN1,
SPTB, SPTBN1, SPTBN4, SPTBN5, SPTLC1, SPTLC2, SPTLC3, SPTSSA, SPTSSB, SPTY2D1, SPX, SQLE, SQOR, SQSTM1, SRA1, SRARP, SRBD1, SRC, SRCAP, SRCIN1, SRD5A1, SRD5A3, SREBF1, SREBF2, SREK1,
SREK1IP1, SRF, SRFBP1, SRGAP1, SRGAP2, SRGAP2B, SRGAP2C, SRGAP3, SRGN, SRI, SRM, SRP14, SRP19, SRP54, SRP68, SRP72, SRP9, SRPK1, SRPK2, SRPK3, SRPRA, SRPRB, SRPX2, SRR, SRRD,
SRRM1, SRRM2, SRRM3, SRRM4, SRRM5, SRRT, SRSF1, SRSF10, SRSF11, SRSF2, SRSF3, SRSF4, SRSF5, SRSF6, SRSF7, SRSF8, SRSF9, SRXN1, SS18, SS18L1, SS18L2, SSB, SSBP1, SSBP2, SSBP3
